# chr6 133682965 133739994

Organism: Rattus norvegicus
Source: miEAA, miRBase Cluster precursor

microRNAs (18):
rno-mir-1188 rno-mir-127 rno-mir-136 rno-mir-337 rno-mir-341 rno-mir-3543-1 rno-mir-3543-2 rno-mir-3544 rno-mir-370 rno-mir-431 rno-mir-433 rno-mir-434-1 rno-mir-434-2 rno-mir-493 rno-mir-540 rno-mir-665 rno-mir-673 rno-mir-770
